Phenotype: chemical compound accumulation: decreased (sedoheptulose 1,7-bisphosphate)
Species: Saccharomyces cerevisiae S288C
Database: Saccharomyces Genome Database phenotype annotations
Parent terms: is a chemical compound accumulation: decreased

Genes whose perturbation gives this phenotype (1):
- SHB17 (sedoheptulose-bisphosphatase): null, classical genetics PMID:21663798
